Organism: Nakaseomyces glabratus CBS 138
Source: Gene Ontology annotations
Aspect: biological process
Evidence codes: IEA electronic annotation

Genes annotated directly: acts upstream of or within, IEA (12):
- CAGL0B03663g
- CAGL0D01958g
- CAGL0E01705g
- CAGL0E03850g
- CAGL0L06798g
- CIT1 (citrate (Si)-synthase CIT1)
- IDH1 (isocitrate dehydrogenase (NAD(+)) IDH1)
- IDH2 (isocitrate dehydrogenase (NAD(+)) IDH2)
- KGD1 (alpha-ketoglutarate dehydrogenase KGD1)
- KGD2 (dihydrolipoyl transsuccinylase)
- LSC2 (succinate--CoA ligase (GDP-forming) subunit beta)
- SDH1

GO term: tricarboxylic acid cycle
A nearly universal metabolic pathway in which the acetyl group of acetyl coenzyme A is effectively oxidized to two CO2 and four pairs of electrons are transferred to coenzymes. The acetyl group combines with oxaloacetate to form citrate, which undergoes successive transformations to isocitrate, 2-oxoglutarate, succinyl-CoA, succinate, fumarate, malate, and oxaloacetate again, thus completing the cycle. In eukaryotes the tricarboxylic acid is confined to the mitochondria. See also glyoxylate cycle.
Identifier: GO:0006099
Synonyms: citric acid cycle; Krebs cycle; oxidative TCA cycle; TCA cycle
Parent terms: is a primary metabolic process; part of aerobic respiration
